# TCMDC-123789

Organism: Homo sapiens
Source: DGIdb

Targets (4):
- CYP1A2 (cytochrome P450 family 1 subfamily A member 2): DTC
- CYP3A4 (cytochrome P450 family 3 subfamily A member 4): DTC
- GSK3A (glycogen synthase kinase 3 alpha): DTC
- GSK3B (glycogen synthase kinase 3 beta): DTC
